Golgi vesicle fusion to target membrane
Canis lupus familiaris, Gene Ontology annotations

The joining of the lipid bilayer membrane around a Golgi transport vesicle to the target lipid bilayer membrane.

Identifier: GO:0048210
Synonyms: Golgi-derived vesicle fusion to target membrane
Parent terms: is a vesicle fusion; part of Golgi vesicle transport
Aspect: biological process
Evidence codes: IEA electronic annotation

Genes annotated directly (1):
- NKD2 (NKD inhibitor of WNT signaling pathway 2): involved in, IEA
